Chronic active hepatitis C
Homo sapiens, DisGeNET, all sources

UMLS: C3872662
Class: Disease or Syndrome

Score below 0.1, mostly text-mined (18):
IFNA1 IFNA13 HFE HLA-DQA1 HLA-DRB1 HSPD1 IFNA2 IFNB1 IFNG IL1B IL1RN IL2 IL4 CXCL8 IL10 SOD1 TNF RBM45
